# PLATELETCRIT

Organism: Homo sapiens
Source: Enrichr library GWAS Catalog 2025
Set type: genes mapped to variants associated with a trait
Resource: https://www.ebi.ac.uk/gwas

Genes (494):
A4GALT ABCC4 ABCC5 ABO ACP1 ACTN1 ACVRL1 ADCY5 ADGRG5 ADGRV1 ADH5 ADK AFF3 AHI1 ALDOA AMZ1 AP1M2 APOB APOBR APOC1 APOC3 APOE APOH ARHGAP25 ARHGAP29
ARHGEF11 ARHGEF12 ARHGEF3 ARHGEF40 ARID1A ARID4B ARID5B ARVCF ATP13A1 ATP2B4 ATRX ATXN2 BACH2 BAK1 BANP BAX BBX BCAS3 BCL2 BCL2L1 BET1L BID BLTP3A BRAP BRD3OS
BTBD2 C2CD2 C2CD5 CABLES1 CACNA1C CAPN12 CAPZA2 CAPZB CARMIL1 CASP8 CASS4 CBL CBX6 CBX8 CCBE1 CCDC134 CCND3 CD226 CD300LF CD33 CD36 CD40LG CDC7 CDK13 CDK6
CDKN1B CDKN2A CEP112 CEP85 CHEK2 CHRD CNN2 CNPPD1 COL4A1 COL4A2 COPZ1 CPS1 CSF1 CSRNP1 CTU2 CUBN CUX1 CYP26A1 DACH1 DAG1 DCHS1 DENND2A DENND2B DEPTOR DGKD
DIP2B DIPK1A DNAH2 DNAH3 DNAJA4 DNAJC4 DOCK10 DOT1L DQX1 DTL DUSP14 EDNRA EGF EGFR EHD3 EHD4 EIF2B5 EIF3A ELF1 EMID1 ENO1 ENTPD1 EPB41L2 EPB41L5 EPO
ERG ETS1 ETV1 EXOC3L4 EXPH5 FADS2 FAM13B FAM184B FASTKD4 FBXO47 FBXW5 FCGRT FHIP1A FLACC1 FLI1 FLT3 FMN2 FNTB FOXO1 GAA GALNT2 GAPDHS GATA2 GATAD2A GC
GCKR GCSAML GET1 GFI1B GNA12 GP1BA GP9 GPAM GSTA1 GYPA GYPB H2AZ2 HBS1L HDAC7 HDAC9 HDGFL2 HEMGN HGFAC HIC1 HK1 HLA-A HLA-B HLA-E HMGA1 HMGA2
HNRNPK HOXA9 HOXC6 HPN IFITM2 IGF1R IGF2BP2 IKZF1 IL27 INHBE IP6K3 IQGAP2 IRF1 ISG20L2 ITGA2B ITGAD ITPK1 ITPR2 JAK1 JAK2 JMJD1C JOSD1 JPH2 KALRN KANSL1
KCND1 KCNN4 KCNQ1 KDM6B KDM7A KIAA1614 KIF16B KIF26A KLHL23 KLHL29 KLRC2 KLRC3 LAMA5 LDLRAD4 LEPR LGALS8 LHFPL2 LMAN1L LMCD1 LPA LRRK2 LTBR LY75 LY75-CD302 LYL1
MAD1L1 MAP1A MAP3K14 MARCHF7 MARK4 MAST4 MASTL MAU2 MCAM MEAK7 MECOM MEF2C MEF2D MEIOC MFN1 MFN2 MFSD2B MGAT4B MICB MITF MN1 MNMIP1 MOV10 MPHOSPH9 MPL
MRPS14 MSI2 MXD3 MYLK2 MYO1E MYO9B NAA25 NAV3 NCAN NCAPG2 NCOA2 NDFIP1 NECTIN2 NF1 NFE2 NFIC NFIX NHSL2 NIBAN2 NINJ2 NLRP3 NMT1 NOL4L NPAT NPEPPS
NREP NRF1 NRIP1 NSMCE2 NUDC NUP160 NUP210L NXN P2RX1 P3H2 PAK2 PALM2AKAP2 PANK1 PDE10A PDE4A PDE5A PDGFC PDIA5 PDLIM2 PGS1 PHLPP1 PIEZO1 PJA1 PKN3 PLA2R1
PLAG1 PLAUR PLCB1 PLCE1 PLEC PLEK PLEKHA6 PLOD1 PNKD PNPLA3 POGLUT3 POLR2H PPARG PRDM16 PREX1 PRIM1 PRKAB1 PRKCE PRPF3 PRRG4 PRTFDC1 PSTPIP2 PTEN PTPN7 PTPRC
PTPRH PXK RAB11FIP3 RAB37 RAD51B RALB RASAL2 RAVER1 RBP5 RBPMS RCL1 RCOR1 RCOR3 REST RHCE RHD RHOF RHOG RIN3 RMI2 RNF150 RNF167 RNF215 RNPEPL1 RPA2
RRBP1 RSRP1 RTEL1 RTTN RUNX1 S100A13 S1PR4 SAMD4A SBNO1 SBSN SCAMP1 SCFD2 SCGN SEC14L2 SENP7 SERINC1 SERPINA1 SERPINB9 SERTAD2 SH2B3 SH2D2A SH3BP4 SIRPB1 SIRPD SKI
SLC12A7 SLC15A2 SLC25A11 SLC25A37 SLC35B4 SLC41A1 SLC43A2 SLC45A4 SLC4A7 SLC7A5 SLC9A2 SLCO1B1 SLFN14 SMG6 SMIM12 SNX2 SNX24 SP4 SPATA13 SPATA6L SPSB3 SRP9 SSBP2 ST3GAL4 ST7L
STAG1 STARD13 STK35 STMP1 STN1 STON2 STXBP4 STXBP6 SUSD3 SUSD6 SVIL SWAP70 SYCE2 SYF2 SYK SYT5 TADA2A TADA2B TAFA2 TANGO2 TARS2 TBC1D10A TBC1D5 TCL1A TENT5C
TERT TESC TESK2 TET2 TFEC TFR2 THADA THEMIS2 THOP1 THPO TIMD4 TLE4 TLN1 TMC4 TMC6 TMEM120B TMEM131L TMEM170A TMPRSS6 TNFRSF13B TNFRSF1A TNFSF12 TNFSF13B TNPO1 TNPO3
TPM4 TRABD TRAFD1 TRDMT1 TRPC6 TSEN54 TTC28 TTLL12 TUBB1 TULP4 TYK2 UBALD1 UBE2Z UBXN2A UMPS UQCRC1 USP15 USP30 USP7 VEGFA VLDLR VMP1 VPS11 VSTM4 WASL
WDR20 WNT11 WRNIP1 WWOX YLPM1 ZBTB16 ZBTB20 ZC3H18 ZC3HAV1 ZC3HC1 ZCCHC24 ZCWPW1 ZFPM1 ZFPM2 ZGPAT ZNF320 ZNF420 ZNF487 ZNF76
